Organism: Mus musculus
Source: Rat Genome Database disease ontology annotations
Evidence codes: IEP expression pattern; ISO sequence orthology

Genes annotated directly (3):
- Il10 (interleukin 10): susceptibility, ISO PMID:17438520
- Il6 (interleukin 6): IEP PMID:19421412 | susceptibility, ISO PMID:15604420
- Tnf (tumor necrosis factor): IEP PMID:19421412

Shown not to apply (1):
- F5 (coagulation factor V): no association, ISO PMID:12928685

Further genes annotated to more specific terms (1):
Col4a4

Disease: retinal artery occlusion
Sudden ISCHEMIA in the RETINA due to blocked blood flow through the CENTRAL RETINAL ARTERY or its branches leading to sudden complete or partial loss of vision, respectively, in the eye.
Identifier: DOID:8483
Synonyms: Retinal Artery Occlusions
Parent terms: is a retinal vascular occlusion; is a Arterial Occlusive Diseases
Child terms with annotated genes: central retinal artery occlusion (1)
